# BHLHE22 (basic helix-loop-helix family member e22)

Organism: Homo sapiens
Source: ChEA3 tissue library, lymphatic
Content: genes co-expressed with the factor in samples of this tissue

Co-expressed genes (300):
AC005477.1 AQP4 ZNF676 ATRNL1 MSH4 RP11-656G20.1 FCN2 ADCYAP1 RP11-301G23.1 ZNF536 KCNMB3P1 OR4D9 POU1F1 RP11-321E2.8 CCER2 TFAP2B KCND2 RP11-321E2.9 AC004022.8 USH2A AKIRIN1P1 AK4P6 ZNF859P C18orf63 SEZ6L
RP11-311D14.1 ESRRG SALL3 RP11-65E22.2 RP11-666O2.4 OR4C13 AL357140.1 ZMAT4 REXO1L6P SOD2P1 ATOH1 RP11-321E2.7 GRXCR1 FAM166AP2 LUZP4 RP11-551G24.3 MTND5P8 VN1R69P UNCX CUL4AP1 YPEL5P3 RP11-447H19.2 RP11-272P10.3 AC136352.2 SAGE2P
MTCO3P43 SOX1 C2orf69P3 RP11-249L21.4 UBE2V1P11 DYNLL1P1 NEUROD4 AC092568.1 RP1-203P18.1 CTC-575C13.4 PCDHB18P CRIPTOP2 AL356806.3 RP11-713C19.2 MTND1P35 AC104131.1 RP3-481A17.1 ADAM24P RAX SNRPD2P1 HEPACAM2 RP4-792G4.3 PAICSP4 VTI1BP4 MTCO1P21
SGO1P1 HMGB1P46 CBLL2 RP11-568G20.2 OSBPL9P2 XPOTP1 PSAPL1 RP1-136J15.5 KCTD9P3 AP000361.2 IRX2 OR7C1 DNAJB3P RP5-837M10.1 SHC1P1 RP11-560B16.5 CEACAMP11 AQP10 RPS3AP39 RP11-552O4.2 SLC31A1P1 CDK5R2 CLK2P1 RBFOX1 TCP10L3
KRT18P20 GAPDHP24 MTND3P22 KCNJ18 CICP9 POU4F2 RP11-25J3.2 PKIB PTTG3P EZH2P1 AC009948.7 SPMAP2 RPL18AP15 FAM90A17 SKA2P1 ZNF479 CELF3 RAC1P4 RP4-614C10.1 PRDX1P1 BARHL1 SHISAL2B RP6-159A1.2 BCRP7 ACTL6B
RP11-160C18.2 KLHL10 THAP12P1 RP11-697H10.1 CTC-441N14.4 SSX9P ELOA3BP INSM1 BRAFP1 RP13-492C18.2 SPATA46 RAB39A DUX4L32 RP11-20I20.1 ADAM11 DPY19L2P1 KRT36 DPP10 PCDH8 BCO1 AC016734.2 HNRNPH1P3 TTLL8 LRTM2 RGS8
NACA2 ISL1 PANX3 RP11-211A18.2 SLITRK1 CHST9 MSI1 BEST2 RP11-234A1.1 SYT8 SEMA3E SINHCAFP2 RP1-4G17.5 POLR3DP1 CHCHD2P6 CNPY1 ZIM2 YWHAEP5 RP1-179P9.3 TPI1P1 RP1-99E18.2 ASIC4 CRHR2 SRRM3 ELAVL3
TMEM25 FDPSP2 PTPRQ EIF4BP2 RPS3AP34 NRXN1 RP13-638C3.6 STK32A MTATP6P26 CD164L2 ELAVL4 CEACAMP10 SLC13A1 PCLO CFAP61 PSG6 YBX1P1 RP11-404F10.6 CYCSP48 SLC8A2 ALLC USH1G IGFBPL1 LONRF2 HTR1F
GRM8 HMGB1P11 LMOD2 TMEM253 PCNPP5 DACH1 DLX4 RP11-240E2.2 TAC3 AHCYP4 SHC3 RCOR2 HNRNPCP6 NHLH1 YWHAZP4 LDHAL6FP ACAN ATP2B3 PDIA2 PCDHB12 SPHAR AC104057.1 NOTUM RP11-475E11.9 PHYHIPL
AC234582.1 ZPR1P1 CNTNAP5 CSRNP3 CYP2D8P SLC47A2 PBOV1 CCDC187 RP11-101E3.5 RPL7P11 AC021106.1 KCNQ2 RPS2P48 TMEM240 CHEK2P2 ADGRA1 SPDYE7P AC000095.9 RP11-529F4.1 FGF17 TTL KCNB2 RP11-369K16.1 HMGN2P3 PHB1P5
DPPA4 ZNF263 KCNH7 DBF4P1 NKAIN2 SERINC4 MC2R C12orf56 NANOGP1 NPM1P35 RP11-79L9.2 TMEM215 POU5F1P4 MYOZ2 REPS1 RPH3A POU3F2 AVIL ACRV1 RP11-886H22.1 RRM2P3 OLFM1 ATF4P3 SLC44A5 FEM1A
CPNE6 KISS1R RP11-522B15.6 PSG9 SPTBN4 TUBB8 CUX2 FP325317.1 CCNL1 YWHAZP2 KIRREL2 RP11-488L18.1 COL22A1 RP11-360O19.5 PSG1 NUFIP1P1 AC145141.1 KLF2P4 SSXP10 SYT13 UNC79 HNRNPA1P15 FZD3 CACNA2D1 MCOLN3
